germline cell cycle switching, mitotic to meiotic cell cycle
Gallus gallus, Gene Ontology annotations

The process in which a germline cell switches cell cycle mode from mitotic to meiotic division.

Identifier: GO:0051729
Synonyms: germline conversion to meiotic cell cycle; germline entry into meiotic cell cycle; germline initiation of meiotic cell cycle
Parent terms: is a cell cycle switching, mitotic to meiotic cell cycle
Aspect: biological process
Evidence codes: IEA electronic annotation

Genes annotated directly (2):
- YTHDC2 (YTH domain containing 2): involved in, IEA
- MEIOC (meiosis specific with coiled-coil domain): involved in, IEA
